sob (sister of odd and bowl)
Drosophila melanogaster, TFLink, small-scale evidence

Targets (1):
- ATPsynbeta (ATP synthase, beta subunit): electrophoretic mobility shift assay [REDfly]; PMID 20965965, 16120280
